Organism: Homo sapiens
Source: Harmonizome dataset DGIdb Drug Targets 2026
Set type: drug
Association: protein-drug associations by data aggregation and curation
Measurement: association by data aggregation

Genes (9):
COP1, KCNA5, SCN5A, ADRB1, ADRB2, MTOR, DRD1, KCNH2, CYP2D6

Gene set: PROPAFENONE
An aromatic ketone that is 3-(propylamino)propane-1,2-diol in which the hydrogen of the primary hydroxy group is replaced by a 2-(3-phenylpropanoyl)phenyl group. It is a class 1C antiarrhythmic drug with local anesthetic effects, and is used as the hydrochloride salt in the management of supraventricular and ventricular arrhythmias. (Chemical Entities of Biological Interest Ontology, CHEBI_63619)
Link: https://dgidb.org/results?searchType=drug&searchTerms=PROPAFENONE
